Gene list: Albright'S Hereditary Osteodystrophy
Species: Homo sapiens
Database: Harmonizome dataset DisGeNET Gene-Disease Associations
Description: An osteochondrodysplasia that has_material_basis_in lack of responsiveness to parathyroid hormone which results_in shortening and widening of long bones of the located_in hand or located_in foot along with short stature, obesity, and rounded face. (Human Disease Ontology, DOID_0080053)
Link: https://www.disgenet.org/browser/0/1/0/C2931404
Set type: disease
Association: gene-disease associations curated from genetic association studies
Measurement: genetic association by data aggregation from genome-wide association and other genetic association studies

Genes (21):
- ASAH1 (N-acylsphingosine amidohydrolase 1)
- BRD2 (bromodomain containing 2)
- CFTR (CF transmembrane conductance regulator)
- COASY (Coenzyme A synthase)
- GHRH (growth hormone releasing hormone)
- GNAS (GNAS complex locus)
- GPC1 (glypican 1)
- GPR35 (G protein-coupled receptor 35)
- HCAR3 (hydroxycarboxylic acid receptor 3)
- HDAC4 (histone deacetylase 4)
- MC4R (melanocortin 4 receptor)
- PDE4D (phosphodiesterase 4D)
- PHPT1 (phosphohistidine phosphatase 1)
- POMC (proopiomelanocortin)
- PRKAR1A (protein kinase cAMP-dependent type I regulatory subunit alpha)
- PTH (parathyroid hormone)
- PTHLH (parathyroid hormone like hormone)
- SOX3 (SRY-box transcription factor 3)
- STK25 (serine/threonine kinase 25)
- STX16 (syntaxin 16)
- VIP (vasoactive intestinal peptide)
